Cell type: Midbrain dopaminergic neuron, Brain
Species: Homo sapiens
Database: CellMarker 2.0
Cell Ontology: CL:2000097
Papers: The Parkinson's-disease-associated mutation LRRK2-G2019S alters dopaminergic differentiation dynamics via NR2F1. Cell reports 2021 (PMID 34686322)
Tissue: Brain
Condition: normal

Marker genes (3):
- FOXA2 (forkhead box A2): experiment (PMID 34686322)
- LMX1A (LIM homeobox transcription factor 1 alpha): experiment (PMID 34686322)
- TH (tyrosine hydroxylase): experiment (PMID 34686322)
